ARHGAP9 (Homo sapiens): relations recorded in curated interaction databases

ARHGAP9 interacts with ABI3 (IntAct/BioGRID) [PMID 32296183]; AKT1 (BioGRID) [PMID 34941261]; ALK (IntAct) [PMID 14968112]; APP (BioGRID) [PMID 21832049]; ASAP1 (BioGRID) [PMID 32203420]; BOLA2 (BioGRID) [PMID 32203420]; BOLA2B (BioGRID) [PMID 32203420]; CRKL (BioGRID) [PMID 32203420]; CYSRT1 (IntAct/BioGRID) [PMID 32296183]; FASLG (IntAct/BioGRID) [PMID 19807924]; FHL2 (IntAct/BioGRID) [PMID 25416956]; GOLGA6A (IntAct/BioGRID) [PMID 32296183]; GOLGA6L9 (IntAct/BioGRID) [PMID 32296183]; GRB2 (IntAct/BioGRID) [PMID 25416956, 32203420]; HADHB (BioGRID) [PMID 32203420]; HOMEZ (BioGRID) [PMID 32296183]; HSD17B10 (IntAct/BioGRID) [PMID 32203420]; KPNA2 (BioGRID) [PMID 32203420]; MAPK1 (IntAct/BioGRID) [PMID 17284314]; MAPK14 (IntAct/BioGRID) [PMID 17284314]; MRPL38 (IntAct/BioGRID) [PMID 32296183]; NME7 (IntAct/BioGRID) [PMID 32296183]; NPM1 (IntAct) [PMID 14968112]; PPP1R9B (BioGRID) [PMID 32203420]; PRDX3 (BioGRID) [PMID 32203420].
ARHGAP9 interacts with RAC1 (BioGRID) [PMID 32203420]; RBPMS (IntAct/BioGRID/HPRD) [PMID 16189514]; RNF123 (BioGRID) [PMID 29676528]; RPN1 (IntAct/BioGRID) [PMID 32203420]; RUNX1T1 (IntAct/BioGRID) [PMID 32296183]; SLIRP (IntAct/BioGRID) [PMID 32203420]; SMAD9 (IntAct/BioGRID/HPRD) [PMID 15231748]; SMARCC2 (IntAct/BioGRID) [PMID 32203420]; SMN1 (IntAct/BioGRID) [PMID 32203420]; SMN2 (IntAct/BioGRID) [PMID 32203420]; SNRNP70 (BioGRID) [PMID 32203420]; SNRPC (IntAct/BioGRID) [PMID 32296183]; SNRPF (IntAct/BioGRID) [PMID 32203420]; SPDL1 (BioGRID) [PMID 30258100]; STOML2 (IntAct/BioGRID) [PMID 32203420]; SUFU (IntAct/BioGRID) [PMID 32203420]; TAB1 (BioGRID) [PMID 32203420]; TOMM22 (IntAct/BioGRID) [PMID 32203420]; TOMM40 (IntAct/BioGRID) [PMID 32203420]; TSC22D4 (IntAct/BioGRID) [PMID 32296183]; ZRANB1 (BioGRID) [PMID 35944360]; ZYX (BioGRID) [PMID 32203420].